Pathway: terminal O-glycans residues modification (via type 2 precursor disaccharide)
Species: Homo sapiens
Database: Biocyc, Enrichment Map gene sets
Identifier: PWY-7434

Genes (11):
- ST8SIA2 (ST8 alpha-N-acetyl-neuraminide alpha-2,8-sialyltransferase 2)
- B4GALT3 (beta-1,4-galactosyltransferase 3)
- ST3GAL3 (ST3 beta-galactoside alpha-2,3-sialyltransferase 3)
- ST6GAL2 (ST6 beta-galactoside alpha-2,6-sialyltransferase 2)
- B4GALT2 (beta-1,4-galactosyltransferase 2)
- ST3GAL4 (ST3 beta-galactoside alpha-2,3-sialyltransferase 4)
- B4GALT1 (beta-1,4-galactosyltransferase 1)
- B3GNT2 (UDP-GlcNAc:betaGal beta-1,3-N-acetylglucosaminyltransferase 2)
- ST6GAL1 (ST6 beta-galactoside alpha-2,6-sialyltransferase 1)
- GCNT2 (glucosaminyl (N-acetyl) transferase 2 (I blood group))
- GCNT3 (glucosaminyl (N-acetyl) transferase 3, mucin type)
